Organism: Homo sapiens
Source: Enrichr library CellMarker 2024
Set type: marker genes of a cell type
Resource: http://bio-bigdata.hrbmu.edu.cn/CellMarker/

Genes (31):
- CDK5R1 (cyclin dependent kinase 5 regulatory subunit 1)
- CHGB (chromogranin B)
- CHI3L2 (chitinase 3 like 2)
- CXCL13 (C-X-C motif chemokine ligand 13)
- CXCR5 (C-X-C motif chemokine receptor 5)
- ELAPOR1 (endosome-lysosome associated apoptosis and autophagy regulator 1)
- GARS1 (glycyl-tRNA synthetase 1)
- H4C9 (H4 clustered histone 9)
- HEY1 (hes related family bHLH transcription factor with YRPW motif 1)
- ICA1 (islet cell autoantigen 1)
- KCNK5 (potassium two pore domain channel subfamily K member 5)
- LDLRAD4 (low density lipoprotein receptor class A domain containing 4)
- MAF (MAF bZIP transcription factor)
- MAGEH1 (MAGE family member H1)
- MB (myoglobin)
- MRTFB (myocardin related transcription factor B)
- MYO6 (myosin VI)
- MYO7A (myosin VIIA)
- PASK (PAS domain containing serine/threonine kinase)
- PDCD1 (programmed cell death 1)
- POMT1 (protein O-mannosyltransferase 1)
- PTPN13 (protein tyrosine phosphatase non-receptor type 13)
- SH3TC1 (SH3 domain and tetratricopeptide repeats 1)
- SIRPG (signal regulatory protein gamma)
- SLC7A10 (solute carrier family 7 member 10)
- ST8SIA1 (ST8 alpha-N-acetyl-neuraminide alpha-2,8-sialyltransferase 1)
- STK39 (serine/threonine kinase 39)
- THADA (THADA armadillo repeat containing)
- TOX (thymocyte selection associated high mobility group box)
- TSHR (thyroid stimulating hormone receptor)
- ZNF764 (zinc finger protein 764)

Set: T Follicular helper(Tfh) Cell Stomach Human
